retinoschisis
Rattus norvegicus, Rat Genome Database disease ontology annotations

A vitreoretinal dystrophy characterized by splitting of the neuroretinal layers. It occurs in two forms: degenerative retinoschisis and X chromosome-linked juvenile retinoschisis.

Identifier: DOID:8465
Synonyms: degenerative retinoschisis; juvenile retinoschisis; retinoschises; RS
Parent terms: is a retinal degeneration
Child terms with annotated genes: X-linked juvenile retinoschisis 1 (1)
Evidence codes: ISO sequence orthology

Genes annotated directly (4):
- Gpr179 (G protein-coupled receptor 179): ISO from ClinVar PMID:22325361
- Rs1 (retinoschisin 1): ISO PMID:10220153; ISO from ClinVar PMID:10533068; ISO from CTD PMID:16088326; 4 more | treatment, ISO PMID:15326152; ISO PMID:16027044
- Tyr (tyrosinase): treatment, ISO PMID:20876567
- Abca4 (ATP binding cassette subfamily A member 4): ISO from ClinVar PMID:25741868
